Gene set: antigen processing and presentation of exogenous peptide antigen via mhc class ib
Species: Homo sapiens
Database: Harmonizome dataset GO Biological Process Annotations
Description: The process in which an antigen-presenting cell expresses a peptide antigen of exogenous origin on its cell surface in association with an MHC class Ib protein complex. The peptide is typically a fragment of a larger exogenous protein which has been degraded within the cell. Class Ib here refers to non-classical class I molecules, such as those of the HLA-E gene family. (Gene Ontology, GO_0002477)
Link: http://amigo.geneontology.org/amigo/term/GO:0002477
Set type: biological process
Association: gene-biological process associations from curated gene annotations
Measurement: association by literature curation

Genes (3):
- ABCB5 (ATP binding cassette subfamily B member 5)
- B2M (beta-2-microglobulin)
- TAP2 (transporter 2, ATP binding cassette subfamily B member)
